Organism: Candida albicans SC5314
Source: Gene Ontology annotations
Aspect: cellular component
Evidence codes: IEA electronic annotation

Genes annotated directly (1):
- LAS1 (rRNA-processing protein): part of, IEA

GO term: Las1 complex
A four subunit complex, that comprises all the necessary RNA processing enzymes (endonuclease, polynucleotide kinase, and exonuclease) to mediate 'cistronic rRNA transcript ITS2 (internal transcribed spacer) cleavage' (GO:0000448).
Identifier: GO:0090730
Parent terms: is a endoribonuclease complex; is a protein kinase complex; is a exoribonuclease complex; part of cytosol
